Dipodomys insularis: curated Gene Ontology annotations
Source: UniProt-GOA
Evidence codes: ISS sequence or structural similarity

mitochondrial inner membrane (cellular component, GO:0005743)
- MT-CYB (Cytochrome b): located in, ISS
